# regulation of cellular biosynthetic process (GO:0031326)

Organism: Saccharomyces cerevisiae
Source: YeastEnrichr library GO Biological Process 2018
Set type: genes annotated to a Gene Ontology biological process

Genes (9):
RSP5, NPR1, TOR1, GIS1, KCS1, SCH9, NTE1, SAT4, DAP1
